Organism: Homo sapiens
Source: Harmonizome dataset GAD Gene-Disease Associations
Set type: disease
Association: gene-disease associations curated from genetic association studies
Measurement: genetic association by data aggregation from genome-wide association and other genetic association studies

Genes (3):
- FCGR2A (Fc gamma receptor IIa)
- FCGR3A (Fc gamma receptor IIIa)
- FCGR3B (Fc gamma receptor IIIb)

Gene set: poliomyelitis
A viral infectious disease that results_in destruction located_in motor neurons, has_material_basis_in Human poliovirus 1, has_material_basis_in Human poliovirus 2, or has_material_basis_in Human poliovirus 3, which are transmitted_by ingestion of food or water contaminated with feces, or transmitted_by direct contact with the oral secretions. The infection has_symptom fever, has_symptom sore throat, has_symptom headache, has_symptom vomiting, has_symptom fatigue, has_symptom neck stiffness, has_symptom muscle spasms, and has_symptom acute flaccid paralysis. (Human Disease Ontology, DOID_4953)
